# cortisone reductase deficiency 2

Organism: Rattus norvegicus
Source: Rat Genome Database disease ontology annotations
Evidence codes: ISO sequence orthology; ISS sequence or structural similarity

A cortisone reductase deficiency that is characterized by a failure to regenerate cortisol via the enzyme 11-beta-hydroxysteroid dehydrogenase, resulting in ACTH-mediated adrenal hyperandrogenism, and has material basis in autosomal dominant inheritance of heterozygous mutation in the 11-beta-hydroxysteroid dehydrogenase type I (HSD11B1) gene on chromosome 1q32.

Genes annotated directly (1):
- Hsd11b1 (hydroxysteroid 11-beta dehydrogenase 1): ISO from OMIM; ISS from MouseDO

Identifier: DOID:0090140
Synonyms: CORTRD2; HSD11B1-RELATED CONDITION
Parent terms: is a autosomal dominant disease; is a cortisone reductase deficiency
